supraspliceosomal complex
Rattus norvegicus, Gene Ontology annotations

Multicomponent complex of RNA and proteins that is composed of four active spliceosomes, termed native spliceosomes, connected to each other by the pre-mRNA. The supraspliceosome is the nuclear machine where the pre-mRNA processing takes place, like the 5'-end capping, 3'-end cleavage, splicing and editing.

Identifier: GO:0044530
Synonyms: supraspliceosome complex
Parent terms: is a spliceosomal complex
Aspect: cellular component
Evidence codes: IDA direct assay; IEA electronic annotation; ISO sequence orthology; ISS sequence or structural similarity

Genes annotated directly (4):
- Rbmxl1 (Rbmx like 1): part of, IDA PMID:19282290
- Rbmx (RNA binding motif protein, X-linked): part of, ISO
- Upf1 (UPF1, RNA helicase and ATPase): part of, IEA; ISO
- Adar (adenosine deaminase, RNA-specific): part of, ISS; ISO
